Gene set: regulation of macroautophagy (GO:0016241)
Species: Drosophila melanogaster
Database: FlyEnrichr library GO Biological Process GeneRIF
Set type: genes linked to the term through PubMed papers that mention both

Genes (14):
robo1 Atg16 foxo DCP1 Atg9 192347 sli Hsp83 mts mTor Atg7 Fer2 Atg5 MCU
